Allocebus trichotus: curated Gene Ontology annotations
Source: UniProt-GOA
Evidence codes: ISS sequence or structural similarity

NADH dehydrogenase (ubiquinone) activity (molecular function, GO:0008137)
- MT-ND4L (NADH-ubiquinone oxidoreductase chain 4L): enables, ISS

mitochondrial inner membrane (cellular component, GO:0005743)
- MT-CYB (Cytochrome b): located in, ISS
- MT-ND4L: located in, ISS

respiratory chain complex I (cellular component, GO:0045271)
- MT-ND4L: part of, ISS
